# G0 to G1 transition

Organism: Mus musculus
Source: Gene Ontology annotations
Aspect: biological process
Evidence codes: IEA electronic annotation; IMP mutant phenotype; ISO sequence orthology

The mitotic cell cycle phase transition whose occurrence commits the cell from the G0 quiescent state to the G1 phase. Under certain conditions, cells exit the cell cycle during G1 and remain in the G0 state as nongrowing, non-dividing (quiescent) cells. Appropriate stimulation of such cells induces them to return to G1 and resume growth and division. The G0 to G1 transition is accompanied by many changes in the program of gene expression.

Genes annotated directly (2):
- Ccnc (cyclin C): involved in, IEA; ISO
- Lin37 (lin-37 DREAM MuvB core complex component): acts upstream of or within, IMP PMID:28920576

Identifier: GO:0045023
Parent terms: is a cell cycle process
